# alpha thalassemia-X-linked intellectual disability syndrome

Organism: Homo sapiens
Source: Rat Genome Database disease ontology annotations
Evidence codes: EXP inferred from experiment; IAGP association of genotype and phenotype; ISS sequence or structural similarity

A syndrome characterized by a variable phenotype including distinctive craniofacial features, genital anomalies, hypotonia, and mild-to-profound developmental delay or intellectual disability, and alpha thalassemia that has material basis in mutation in the ATRX gene on Xq21.

Genes annotated directly (1):
- ATRX (ATRX chromatin remodeler): EXP from CTD; IAGP from ClinVar; IAGP from OMIM; 34 more

Identifier: DOID:0110030
Synonyms: alpha-thalassemia/intellectual disability syndrome; alpha-thalassemia-mental retardation syndrome, nondeletion type; alpha-thalassemia mental retardation syndrome, non deletion type, X-linked; alpha-thalassemia-mental retardation syndrome, nondeletion type, X-linked; alpha-thalassemia-mental retardation, X-linked; Alpha-thalassemia X-linked mental retardation syndrome
Parent terms: is a X-linked dominant disease; is a alpha thalassemia; is a syndrome; is a X-Linked Intellectual Developmental Disorders
